deaminated glutathione amidase activity
Dictyostelium discoideum, Gene Ontology annotations

Catalysis of the reaction: N-(4-oxoglutarate)-L-cysteinylglycine + H2O = 2-oxoglutarate + L-cysteinylglycine.

Identifier: GO:0110050
Parent terms: is a hydrolase activity, acting on carbon-nitrogen (but not peptide) bonds, in linear amides
Aspect: molecular function
Evidence codes: IEA electronic annotation

Genes annotated directly (2):
- nit1-1 (nitrilase 1): enables, IEA
- nit1-2 (nitrilase 1): enables, IEA
